Organism: Homo sapiens
Source: Alliance of Genome Resources disease annotations
Evidence codes: IAGP association of genotype and phenotype; IEA electronic annotation

Associated genes (10):
- MYH1 (myosin heavy chain 1): implicated via orthology, IEA based on Mhc (Dme)
- MYH13 (myosin heavy chain 13): implicated via orthology, IEA based on Mhc (Dme)
- MYH15 (myosin heavy chain 15): implicated via orthology, IEA based on Mhc (Dme)
- MYH2 (myosin heavy chain 2): implicated via orthology, IEA based on Mhc (Dme)
- MYH3 (myosin heavy chain 3): implicated via orthology, IEA based on Mhc (Dme)
- MYH4 (myosin heavy chain 4): implicated via orthology, IEA based on Mhc (Dme)
- MYH6 (myosin heavy chain 6): implicated via orthology, IEA based on Mhc (Dme)
- MYH7 (myosin heavy chain 7): implicated via orthology, IEA based on Mhc (Dme) | implicated, IAGP
- MYH7B (myosin heavy chain 7B): implicated via orthology, IEA based on Mhc (Dme)
- MYH8 (myosin heavy chain 8): implicated via orthology, IEA based on Mhc (Dme)

Disease: dilated cardiomyopathy 1S
A dilated cardiomyopathy that has material basis in mutation in the MYH7 gene on chromosome 14q12.
Identifier: DOID:0110454
Synonyms: CMD1S
Parent terms: is a autosomal dominant disease; is a left ventricular noncompaction; is a dilated cardiomyopathy
